Organism: Homo sapiens
Source: Harmonizome dataset HPO Gene-Disease Associations
Set type: phenotype
Association: gene-phenotype associations by mapping disease genes to disease phenotypes
Measurement: association by data aggregation

Genes (67):
- ARHGEF12 (Rho guanine nucleotide exchange factor 12)
- ATRX (ATRX chromatin remodeler)
- BAX (BCL2 associated X, apoptosis regulator)
- BCR (BCR activator of RhoGEF and GTPase)
- BLM (BLM RecQ like helicase)
- BRAF (B-Raf proto-oncogene, serine/threonine kinase)
- BRCA2 (BRCA2 DNA repair associated)
- BUB1 (BUB1 mitotic checkpoint serine/threonine kinase)
- BUB1B (BUB1 mitotic checkpoint serine/threonine kinase B)
- BUB3 (BUB3 mitotic checkpoint protein)
- CALR (calreticulin)
- CBFB (core-binding factor subunit beta)
- CEBPA (CCAAT enhancer binding protein alpha)
- CEP57 (centrosomal protein 57)
- CHEK2 (checkpoint kinase 2)
- DKC1 (dyskerin pseudouridine synthase 1)
- ELANE (elastase, neutrophil expressed)
- ETV6 (ETS variant transcription factor 6)
- EVC (EvC ciliary complex subunit 1)
- EVC2 (EvC ciliary complex subunit 2)
- FLT3 (fms related receptor tyrosine kinase 3)
- GATA1 (GATA binding protein 1)
- GATA2 (GATA binding protein 2)
- GFI1 (growth factor independent 1 transcriptional repressor)
- GMPS (guanosine monophosphate synthase)
- JAK2 (Janus kinase 2)
- KIT (KIT proto-oncogene, receptor tyrosine kinase)
- KMT2A (lysine methyltransferase 2A)
- LIG4 (DNA ligase 4)
- LPP (LIM domain containing preferred translocation partner in lipoma)
- MDM2 (MDM2 proto-oncogene)
- MLF1 (myeloid leukemia factor 1)
- MLLT10 (MLLT10 histone lysine methyltransferase DOT1L cofactor)
- MPL (MPL proto-oncogene, thrombopoietin receptor)
- MYB (MYB proto-oncogene, transcription factor)
- NBN (nibrin)
- NPM1 (nucleophosmin 1)
- NSD1 (nuclear receptor binding SET domain protein 1)
- NSD3 (nuclear receptor binding SET domain protein 3)
- NUP214 (nucleoporin 214)
- PBX1 (PBX homeobox 1)
- PICALM (phosphatidylinositol binding clathrin assembly protein)
- PIGL (phosphatidylinositol glycan anchor biosynthesis class L)
- RARA (retinoic acid receptor alpha)
- RPL11 (ribosomal protein L11)
- RPL15 (ribosomal protein L15)
- RPL26 (ribosomal protein L26)
- RPL35A (ribosomal protein L35a)
- RPL5 (ribosomal protein L5)
- RPS10 (ribosomal protein S10)
- RPS17 (ribosomal protein S17)
- RPS19 (ribosomal protein S19)
- RPS24 (ribosomal protein S24)
- RPS26 (ribosomal protein S26)
- RPS29 (ribosomal protein S29)
- RPS7 (ribosomal protein S7)
- RUNX1 (RUNX family transcription factor 1)
- SBDS (SBDS ribosome maturation factor)
- SH2B3 (SH2B adaptor protein 3)
- SH3GL1 (SH3 domain containing GRB2 like 1, endophilin A2)
- STS (steroid sulfatase)
- TET2 (tet methylcytosine dioxygenase 2)
- THPO (thrombopoietin)
- TLX1 (T cell leukemia homeobox 1)
- TP53 (tumor protein p53)
- TREM2 (triggering receptor expressed on myeloid cells 2)
- TYROBP (transmembrane immune signaling adaptor TYROBP)

Gene set: acute leukemia
A leukemia that occurs when a hematopoietic stem cell undergoes malignant transformation into a primitive, undifferentiated cell with abnormal longevity. These lymphocytes (acute lymphocytic leukemia [ALL]) or myeloid cells (acute myelocytic leukemia [AML]) proliferate abnormally, replacing normal marrow tissue and hematopoietic cells and inducing anemia, thrombocytopenia, and granulocytopenia. (Human Disease Ontology, DOID_12603)
Link: http://compbio.charite.de/hpoweb/showterm?id=HP:0002488
